Organism: Homo sapiens
Source: Harmonizome dataset Pathway Commons Protein-Protein Interactions
Set type: interacting protein
Association: protein-protein associations from low-throughput or high-throughput protein-protein interaction data
Measurement: association by data aggregation

Genes (45):
ABCC4 ADGRL4 ATP1B3 ATP6V0A2 BSG CD40 CD47 CD59 CD63 CLDND1 EMP1 EMP3 FAP GLMP HGSNAT ICAM2 IL13RA2 LAMP1 LAMP2 LNPEP MPZL1 MPZL2 NPC1 NPTN NRF1
PACC1 PLPP2 PRNP PTPRJ SCARB2 SLC11A2 SLC12A2 SLC15A4 SLC29A1 SLC3A2 SLC43A3 SLC46A1 SLC7A1 SLC9A7 SLCO3A1 SPPL2A SYPL1 TMEM181 TMEM87A TSPAN3

Set: SLC36A4
solute carrier family 36 (proton/amino acid symporter), member 4. SLC36A4 belongs to the SLC36 family of amino acid transporters based on sequence similarity with other family members (e.g., SLC36A1; MIM 606561). SLC36 proteins contain about 500 amino acids and have 9 to 11 transmembrane domains. Unlike other SLC36 family members, which are proton-coupled amino acid transporters, SLC36A4 is a high-affinity/low-capacity non-proton-coupled amino acid transporter (Pillai and Meredith, 2011 [PubMed 21097500]).[supplied by OMIM, Feb 2011] (NCBI Entrez Gene Database, 120103)
Link: http://www.ncbi.nlm.nih.gov/gene/120103
